vesicle membrane (GO:0012506)
Rattus norvegicus, miEAA, GO Annotations indirect mature

microRNAs (4):
rno-miR-133a-3p, rno-miR-30a-5p, rno-miR-133b-3p, rno-miR-19b-3p
